BL7207 (FOXP4)
Homo sapiens, Harmonizome dataset NURSA Protein Complexes

Set type: protein complex
Association: protein-protein complex associations by identification of protein in complex recovered using IP-MS
Measurement: protein complex by immuno-precipitation followed by mass spectrometry

Genes (53):
ABCA2 ACTG2 DCD DDB1 DDX17 DDX39A DDX5 DNAH2 DSG1 EEF1A2 EIF4A2 FOXP1 FOXP2 FOXP4 GTF2I HDAC1 HRNR HSP90AA1 HSP90AB1 HSPA1B HSPA5 HSPA6 HSPA8 HSPB1 KDM1A
KIF13A KPNA6 LMNA MAD1L1 MATR3 NDRG1 NUMA1 NUP50 PARP1 PHF21A POLDIP3 PRPF19 RCOR1 RFC2 RPL14 SP140 TARDBP TMPO TOP2A TUBA1C TUBA3E TUBA4A TUBB TUBB2A TUBB4B
TUBB6 VIM XRCC6
